GO term: response to virus
Species: Gallus gallus
Database: Gene Ontology annotations
Description: Any process that results in a change in state or activity of a cell or an organism (in terms of movement, secretion, enzyme production, gene expression, etc.) as a result of a stimulus from a virus.
Identifier: GO:0009615
Synonyms: response to viruses
Parent terms: is a response to other organism
Child terms with annotated genes: defense response to virus (83); cellular response to virus (19)
Aspect: biological process
Evidence codes: IBA biological aspect of ancestor; IDA direct assay; IEA electronic annotation

Genes annotated directly (7):
- A0A8V0YEY1: involved in, IBA
- A0A8V0YH39: involved in, IBA
- ALB (albumin): involved in, IDA PMID:1310111; IDA PMID:2746374
- TGFB2 (transforming growth factor beta 2): involved in, IDA PMID:10401723
- ZAP1 (zinc finger antiviral protein 1): involved in, IBA
- TTR (transthyretin): involved in, IDA PMID:1310111; IDA PMID:2746375
- RBP4 (retinol binding protein 4): involved in, IDA PMID:1310111; IDA PMID:2746375

Genes annotated directly: involved in, IEA (49):
SMPD1 ACTA2 LOC100858177 A0A8V0XYT6 STMN1 HYAL1 SAP30BP LOC121108631 RPS15A EIF2AK2 PSMA2 IFNW1 A0A8V0Y5K4 TBX21 CLU LOC121106526 ODC A0A8V0X0T8 CHRM2 BATF3 A0A8V0X8W5 DHX58 A0A8V0Y5L9 APOB A0A8V0YIQ0
IFNKL1 URI1 LOC776018 CDK6 IL12A LOC768614 IL17RA IFIH1 IVNS1ABP RSAD2 GATA3 DDX60 AUP1 IFIT5 HSPB1 HYAL3 CREBZF A0A8V0XVQ3 A0A8V0YIF6 MST1R DCLK1 IFNA3 ADAR HYAL2

Further genes annotated to more specific terms (91):
A0A8V0ZER3, A0A8V1AEI1, AICDA, AKAP1, ARF1, ATAD3B, ATF2, ATG7, BCL2, BCL2L1, BNIP3, CGAS, CHMP3, CNOT7, DDIT4, DFNA5, DHX15, FADD, FMR1, G3BP1, HIF1A, IFNL3A, IFNLR1, IKBKE, INFG,
IRF1, IRF5, IRF7, KAT2A, LGALS8, MAP3K14, MAPK11, MAPK14, MARCHF2, MID2, MLKL, MORC4, MOV10, MX1, MYD88, MYO1F, NCBP3, NDUFAF4, NFKB1, NFKBIZ, NLRC5, OASL, OPRK1, OTUD4, PBLD,
PDE12, PHB2, PLA2G10, PLSCR1, PML, PMLL, PRF1, RIOK3, RNASEL, RNF5, SAMHD1, SENP7, SERINC3, SETD2, SKP2, SMARCA5, STAT1, STAT2, STAT4, TICAM1, TLR3, TMEM120A, TMEM173, TOMM70, TRAF6,
TRIM14, TRIM25, TRIM28, TRIM32, TRIM35, TRIM47, TRIM65, TRIM8, UAP1, UBL7, USP20, USP44, VWCE, ZC3H12A, ZDHHC1, ZNFX1
